Schnyder corneal dystrophy
Homo sapiens, Enrichr library Jensen DISEASES

Set type: genes associated with a disease
Resource: http://diseases.jensenlab.org/

Genes (22):
KCNJ16, SLC8A2, KCNJ4, ATP2B1, GPR157, GIN1, LZIC, TRPV6, KCNJ14, ATP2B4, SLC25A33, SLC8A1, NUMB, SLC12A4, SLC12A7, KCNJ13, CTNNBIP1, KCNJ9, SLC8A3, S100G, CLSTN1, KCNJ15
